positive regulation of neurotransmitter uptake
Canis lupus familiaris, Gene Ontology annotations

Any process that activates or increases the frequency, rate or extent of the directed movement of a neurotransmitter into a neuron or glial cell.

Identifier: GO:0051582
Synonyms: positive regulation of neurotransmitter import; up regulation of neurotransmitter uptake; up-regulation of neurotransmitter uptake; upregulation of neurotransmitter uptake
Parent terms: is a regulation of neurotransmitter uptake; is a positive regulation of neurotransmitter transport
Regulates: positively regulates neurotransmitter uptake
Aspect: biological process
Evidence codes: IEA electronic annotation

Genes annotated directly (1):
- PRKN (parkin RBR E3 ubiquitin protein ligase): involved in, IEA
